# gata5

Organism: Homo sapiens
Source: Harmonizome dataset GeneRIF Biological Term Annotations
Set type: biological term
Association: gene-biological term associations from literature-supported statements describing functions of genes
Measurement: association by literature curation

GATA binding protein 5. The protein encoded by this gene is a transcription factor that contains two GATA-type zinc fingers. The encoded protein is known to bind to hepatocyte nuclear factor-1alpha (HNF-1alpha), and this interaction is essential for cooperative activation of the intestinal lactase-phlorizin hydrolase promoter. In other organisms, similar proteins may be involved in the establishment of cardiac smooth muscle cell diversity. [provided by RefSeq, Jul 2008] (NCBI Entrez Gene Database, 140628)

Genes (5):
HNF1A, GATA5, LCT, NOS3, GATA4
